Phenotype: anatomical system
Species: Danio rerio
Database: ZFIN single-gene phenotypes, by affected structure or process
Description: Anatomical group that has as its parts distinct anatomical structures interconnected by anatomical structures at a lower level of granularity.
Identifier: ZFA:0001439
Synonyms: anatomical systems
Parent terms: is a anatomical group; part of whole organism
Child terms with annotated genes: cardiovascular system (1843); liver and biliary system (568); renal system (525); respiratory system (477); sensory system (2531); digestive system (1391); lymphatic system (89); nervous system (3745); skeletal system (1121); musculature system (784); reproductive system (204); endocrine system (592); immune system (589); ventricular system (405); pancreatic system (310); hematopoietic system (667); cardiac conduction system (27); lacunocanalicular system (2)
Aspect: zebrafish anatomy
Further genes annotated only to more specific terms: 5878

Genes whose perturbation gives this phenotype (233):
- abf: (quality) abf<rw715> ZDB-PUB-060503-2
- abhd11: (quality) abhd11<hi3305Tg> ZDB-PUB-060503-2
- adgrg6: (quality) adgrg6<tk256a> ZDB-PUB-060503-2
- ahctf1: (quality) ahctf1<ti262c/ti262c> ZDB-PUB-060503-2
- alas2: (quality) alas2<tb223/tb223> ZDB-PUB-060503-2; (quality) alas2<ty121/ty121> ZDB-PUB-060503-2
- anc: (quality) anc<cm1> ZDB-PUB-060503-2
- atp1a1a.1: (quality) atp1a1a.1<to273a/to273a> ZDB-PUB-060503-2; (quality) atp1a1a.1<tl30/tl30> ZDB-PUB-060503-2; (quality) atp1a1a.1<m273/m273> (AB) ZDB-PUB-060503-2; 9 more
- atp5if1a: (quality) atp5if1a<tq209> ZDB-PUB-060503-2
- atp5po: (quality) atp5po<hi3619Tg> ZDB-PUB-060503-2
- atp6ap2: (quality) atp6ap2<hi3681Tg> ZDB-PUB-060503-2
- balh: (quality) balh<tp71d/tp71d> ZDB-PUB-060503-2
- bcs: (quality) bcs<m620> (AB) ZDB-PUB-060503-2
- bdd: (quality) bdd<cm6> ZDB-PUB-060503-2
- bef: (quality) bef<m362> (AB) ZDB-PUB-060503-2
- bem: (quality) bem<m281> (AB) ZDB-PUB-060503-2
- ben: (quality) ben<cm4> ZDB-PUB-060503-2
- big: (quality) big<cm5> ZDB-PUB-060503-2
- ble: (quality) ble<m696> (AB) ZDB-PUB-060503-2
- bll: (quality) bll<cm2> ZDB-PUB-060503-2
- blockhead: (quality) blockhead<cm8> ZDB-PUB-060503-2
- blp: (quality) blp<m348> (AB) ZDB-PUB-060503-2
- btt: (quality) btt<cm9> ZDB-PUB-060503-2
- byp: (quality) byp<tn209/tn209> ZDB-PUB-060503-2; (quality) byp<tu244c/tu244c> ZDB-PUB-060503-2
- bysl: (quality) bysl<hi3351Tg> ZDB-PUB-060503-2
- bzj: (quality) bzj<m453> (AB) ZDB-PUB-060503-2; (quality) bzj<m527> (AB) ZDB-PUB-060503-2
- cab: (quality) cab<tl236> ZDB-PUB-060503-2
- cacna1c: (quality) cacna1c<m231> (AB) ZDB-PUB-060503-2; (quality) cacna1c<m379/m379> (AB) ZDB-PUB-060503-2; (quality) cacna1c<m458/m458> (AB) ZDB-PUB-060503-2
- ccdc40: (quality) ccdc40<tm138a/tm138a> ZDB-PUB-060503-2; (quality) ccdc40<tl215/tl215> ZDB-PUB-060503-2; (quality) ccdc40<ts277/ts277> ZDB-PUB-060503-2; 2 more
- ccm2: (quality) ccm2<m201/m201> (AB) ZDB-PUB-060503-2
- cct5: (quality) cct5<hi2972bTg> ZDB-PUB-060503-2
- cdx4: (quality) cdx4<hi2092Tg> ZDB-PUB-060503-2
- cfap298: (quality) cfap298<hi3764Tg> ZDB-PUB-060503-2
- chmp6b: (quality) chmp6b<hi3017Tg> ZDB-PUB-060503-2
- clasp1b: (quality) clasp1b<hi2820Tg> ZDB-PUB-060503-2
- clb: (quality) clb<m525> (AB) ZDB-PUB-060503-2
- cmlc1: (quality) cmlc1<m647> (AB) ZDB-PUB-060503-2
- cnc: (quality) cnc<cm10> ZDB-PUB-060503-2
- cnot1: (quality) cnot1<hi4201bTg> ZDB-PUB-060503-2
- cpsf1: (quality) cpsf1<hi2675Tg> ZDB-PUB-060503-2
- cst: (quality) cst<m329> (AB) ZDB-PUB-060503-2
- cstf3: (quality) cstf3<hi2908Tg> ZDB-PUB-060503-2
- dbl: (quality) dbl<m153> (AB) ZDB-PUB-060503-2; (quality) dbl<m468> (AB) ZDB-PUB-060503-2; (quality) dbl<m587> (AB) ZDB-PUB-060503-2
- dcaf7: (quality) dcaf7<hi3812Tg> ZDB-PUB-060503-2
- dgn: (quality) dgn<m372> (AB) ZDB-PUB-060503-2; (quality) dgn<m94> (AB) ZDB-PUB-060503-2
- dharma: (quality) dharma<th211/th211> ZDB-PUB-060503-2
- dns: (quality) dns<te350> ZDB-PUB-060503-2
- drk: (quality) drk<cm11> ZDB-PUB-060503-2
- dsm: (quality) dsm<m534> (AB) ZDB-PUB-060503-2
- dul: (quality) dul<th34> ZDB-PUB-060503-2
- dzg: (quality) dzg<m605> (AB) ZDB-PUB-060503-2
- eif3g: (quality) eif3g<hi3663Tg> ZDB-PUB-060503-2
- epb41b: (quality) epb41b<tm303c/tm303c> ZDB-PUB-060503-2; (quality) epb41b<tu275/tu275> ZDB-PUB-060503-2
- esco2: (quality) esco2<hi2865Tg> ZDB-PUB-060503-2
- exb: (quality) exb<cm13> ZDB-PUB-060503-2
- exi: (quality) exi<m716> (AB) ZDB-PUB-060503-2
- eya1: (quality) eya1<hi2933Tg> ZDB-PUB-060503-2
- fbn3: (quality) fbn3<tt239> ZDB-PUB-060503-2
- fech: (quality) fech<m328> (AB) ZDB-PUB-060503-2; (quality) fech<tu271/tu271> ZDB-PUB-060503-2; (quality) fech<m87> (AB) ZDB-PUB-060503-2; 2 more
- fen1: (quality) fen1<hi4026Tg> ZDB-PUB-060503-2
- fgf8a: (quality) fgf8a<ti282a/ti282a> ZDB-PUB-060503-2
- foxn4: (quality) foxn4<tm117c/tm117c> ZDB-PUB-060503-2
- fsi: (quality) fsi<u28> ZDB-PUB-060503-2
- fub: (quality) fub<b45/b45> (AB) ZDB-PUB-060503-2; (quality) fub<b126/b126> (AB) ZDB-PUB-060503-2; (quality) fub<ta51b/ta51b> ZDB-PUB-060503-2; 2 more
- ful: (quality) ful<m133/m133> (AB) ZDB-PUB-060503-2; (quality) ful<m157/m157> (AB) ZDB-PUB-060503-2
- gam: (quality) gam<tf207d/tf207d> ZDB-PUB-060503-2
- gata1a: (quality) gata1a<m651/m651> (AB) ZDB-PUB-060503-2
- gata5: (quality) gata5<tm236a/tm236a> ZDB-PUB-060503-2; (quality) gata5<s26> ZDB-PUB-060503-2
- gin: (quality) gin<m47> (SING) ZDB-PUB-060503-2; (quality) gin<m739> (AB) ZDB-PUB-060503-2; (quality) gin<m155> (AB) ZDB-PUB-060503-2
- gle1: (quality) gle1<hi4161aTg> ZDB-PUB-060503-2
- gon: (quality) gon<m407> (AB) ZDB-PUB-060503-2
- gre: (quality) gre<tr219/tr219> ZDB-PUB-060503-2
- hand2: (quality) hand2<c99/c99> ZDB-PUB-060503-2
- hba: (quality) hba<m194> (AB) ZDB-PUB-060503-2
- hey2: (quality) hey2<m145/m145> (AB) ZDB-PUB-060503-2
- hhip: (quality) hhip<tc256d/tc256d> ZDB-PUB-060503-2
- hht: (quality) hht<kc17> ZDB-PUB-060503-2
- hnf1ba: (quality) hnf1ba<hi548Tg> ZDB-PUB-060503-2
- hoer: (quality) hoer<m744> (AB) ZDB-PUB-060503-2; (quality) hoer<m274> (AB) ZDB-PUB-060503-2
- ifl: (quality) ifl<m786> (AB) ZDB-PUB-060503-2
- ift54: (quality) traf3ip1<tp49d> ZDB-PUB-060503-2; (quality) traf3ip1<m649> (AB) ZDB-PUB-060503-2
- ift70 (intraflagellar transport 70): (quality) ift70<m477> (AB) ZDB-PUB-060503-2
- jnr: (quality) jnr<m304> (AB) ZDB-PUB-060503-2
- kby: (quality) kby<kc13> ZDB-PUB-060503-2
- kcnh6a: (quality) kcnh6a<tb218/tb218> ZDB-PUB-060503-2
- kon: (quality) kon<tc230/tc230> ZDB-PUB-060503-2
- krit1: (quality) krit1<ty219c/ty219c> ZDB-PUB-060503-2
- leg: (quality) leg<tj201/tj201> ZDB-PUB-060503-2
- leh: (quality) leh<m166> (AB) ZDB-PUB-060503-2
- loa: (quality) loa<tu29d/tu29d> ZDB-PUB-060503-2
- lumpazi: (quality) lumpazi<th209b> ZDB-PUB-060503-2
- mars1 (methionyl-tRNA synthetase 1): (quality) mars1<hi4134Tg> ZDB-PUB-060503-2
- mcm7: (quality) mcm7<hi3074Tg> ZDB-PUB-060503-2
- med10: (quality) med10<m683> (AB) ZDB-PUB-060503-2
- med14: (quality) med14<m628/m628> (AB) ZDB-PUB-060503-2
- men: (quality) men<tm121> ZDB-PUB-060503-2
- mic: (quality) mic<tm329> ZDB-PUB-060503-2
- mixl1: (quality) mixl1<s9/s9> ZDB-PUB-060503-2; (quality) mixl1<m425/m425> (AB) ZDB-PUB-060503-2
- mpt: (quality) mpt<ts292f> ZDB-PUB-060503-2
- mrb: (quality) mrb<m305> (AB) ZDB-PUB-060503-2
- mtc: (quality) mtc<ta221/ta221> ZDB-PUB-060503-2
- myh11a: (quality) myh11a<m498/m498> (AB) ZDB-PUB-060503-2
- myh6: (quality) myh6<tw220a/tw220a> ZDB-PUB-060503-2
- nf2b: (quality) nf2b<hi3332Tg> ZDB-PUB-060503-2
- noc2l: (quality) noc2l<hi3773Tg> ZDB-PUB-060503-2
- nol10: (quality) nol10<hi2806Tg> ZDB-PUB-060503-2
- nop56: (quality) nop56<hi3101Tg> ZDB-PUB-060503-2
- nop58: (quality) nop58<hi3118Tg> ZDB-PUB-060503-2
- nor: (quality) nor<m264> (AB) ZDB-PUB-060503-2
- npas4l: (quality) npas4l<m378> (AB) ZDB-PUB-060503-2; (quality) npas4l<s5> ZDB-PUB-060503-2
- olp: (quality) olp<ts33b> ZDB-PUB-060503-2
- pals1a: (quality) pals1a<m520/m520> (AB) ZDB-PUB-060503-2; (quality) pals1a<m227/m227> (AB) ZDB-PUB-060503-2
- pap: (quality) pap<m629> (AB) ZDB-PUB-060503-2
- pax2a: (quality) pax2a<ty22b/ty22b> ZDB-PUB-060503-2; (quality) pax2a<th44/th44> ZDB-PUB-060503-2; (quality) pax2a<tm243a/tm243a> ZDB-PUB-060503-2; 3 more
- pax6b: (quality) pax6b<tq253a> ZDB-PUB-060503-2
- pes1: (quality) pes<hi2Tg> (AB) ZDB-PUB-060503-2
- pie: (quality) pie<m497> (AB) ZDB-PUB-060503-2
- pil: (quality) pil<m340> (AB) ZDB-PUB-060503-2
- pip: (quality) pip<tq286e/tq286e> ZDB-PUB-060503-2
- plcg1: (quality) plcg1<m582/m582> (AB) ZDB-PUB-060503-2
- plk1: (quality) plk<tg290/tg290> ZDB-PUB-060503-2; (quality) plk<ty105b/ty105b> ZDB-PUB-060503-2
- polb: (quality) polb<hi3512cTg> ZDB-PUB-060503-2
- polr3b: (quality) polr3b<m74> (AB) ZDB-PUB-060503-2
- ppd: (quality) ppd<m301> (AB) ZDB-PUB-060503-2
- prkci: (quality) prkci<hi3208Tg> ZDB-PUB-060503-2
- prpf3: (quality) prpf3<hi2791Tg> ZDB-PUB-060503-2
- psmb1 (proteasome 20S subunit beta 1): (quality) psmb1<hi2939Tg> ZDB-PUB-060503-2
- psmc6: (quality) psmc6<hi3593Tg> ZDB-PUB-060503-2
- ptch1: (quality) ptch1<tq236> ZDB-PUB-060503-2; (quality) ptch1<tj222/tj222> ZDB-PUB-060503-2
- quh: (quality) quh<tq268/tq268> ZDB-PUB-060503-2
- rbm19: (quality) rbm19<fw07g/fw07g> ZDB-PUB-060503-2
- rbm42: (quality) rbm42<hi2735aTg> ZDB-PUB-060503-2
- rne: (quality) rne<tm70h> ZDB-PUB-060503-2
- rnf113a: (quality) rnf113a<hi3013Tg> ZDB-PUB-060503-2
- rngtt: (quality) rngtt<hi3112bTg> ZDB-PUB-060503-2
- rpl11: (quality) rpl11<hi3820bTg> ZDB-PUB-060503-2
- rpl12: (quality) rpl12<hi3076Tg> ZDB-PUB-060503-2
- rpl28: (quality) rpl28<hi3893Tg> ZDB-PUB-060503-2
- rpl6: (quality) rpl6<hi3655bTg> ZDB-PUB-060503-2
- rprd1b: (quality) rprd1b<hi3400Tg> ZDB-PUB-060503-2
- rps11: (quality) rps11<hi2799Tg> ZDB-PUB-060503-2
- s1pr2 (sphingosine-1-phosphate receptor 2): (quality) s1pr2<te273/te273> ZDB-PUB-060503-2; (quality) s1pr2<m93/m93> ZDB-PUB-060503-2
- sars1: (quality) sars1<hi3817Tg> ZDB-PUB-060503-2
- selenoh: (quality) selenoh<hi2737Tg> ZDB-PUB-060503-2
- sf1: (quality) sf1<hi3282Tg> ZDB-PUB-060503-2
- sfpq: (quality) sfpq<m427/m427> (AB) ZDB-PUB-060503-2; (quality) sfpq<tr241/tr241> ZDB-PUB-060503-2
- shha: (quality) shha<tq252/tq252> ZDB-PUB-060503-2; (quality) shha<tbx392/tbx392> ZDB-PUB-060503-2; (quality) shha<tbq70> ZDB-PUB-060503-2
- skp1: (quality) skp1<hi3970Tg> ZDB-PUB-060503-2
- slc11a2: (quality) slc11a2<te216/te216> ZDB-PUB-060503-2
- slc12a2: (quality) slc12a2<to27d/to27d> ZDB-PUB-060503-2
- slc25a24l: (quality) slc25a24l<hi4063bTg> ZDB-PUB-060503-2
- slc25a37 (solute carrier family 25 member 37): (quality) slc25a37<tm130d/tm130d> ZDB-PUB-060503-2; (quality) slc25a37<tg280a/tg280a> ZDB-PUB-060503-2; (quality) slc25a37<tg221/tg221> ZDB-PUB-060503-2; 2 more
- slc40a1: (quality) slc40a1<th238/th238> ZDB-PUB-060503-2; (quality) slc40a1<tp85c/tp85c> ZDB-PUB-060503-2
- slc8a1a (solute carrier family 8 member 1a): (quality) slc8a1a<m116/m116> (AB) ZDB-PUB-060503-2; (quality) slc8a1a<tc318d/tc318d> ZDB-PUB-060503-2; (quality) slc8a1a<m158/m158> (AB) ZDB-PUB-060503-2; 4 more
- slwm: (quality) slwm<m51> (HK/SING) ZDB-PUB-060503-2
- smyd1b: (quality) smyd1b<to241a/to241a> ZDB-PUB-060503-2; (quality) smyd1b<tm123a/tm123a> ZDB-PUB-060503-2
- sox32: (quality) sox32<ta56/ta56> ZDB-PUB-060503-2; (quality) sox32<s4/s4> ZDB-PUB-060503-2
- spok: (quality) spok<tc311/tc311> ZDB-PUB-060503-2
- sptb: (quality) sptb<tb237/tb237> ZDB-PUB-060503-2
- sst2: (quality) sst<m311> (AB) ZDB-PUB-060503-2
- stf: (quality) stf<tz259> ZDB-PUB-060503-2
- str: (quality) str<tu255b/tu255b> ZDB-PUB-060503-2
- sub: (quality) sub<tq289a> ZDB-PUB-060503-2
- sufu: (quality) sufu<tm146d/tm146d> ZDB-PUB-060503-2
- sug: (quality) sug<te352/te352> ZDB-PUB-060503-2
- supt6h: (quality) supt6h<m313/m313> (AB) ZDB-PUB-060503-2
- taf8 (TAF8 RNA polymerase II, TATA box binding protein (TBP)-associated factor): (quality) taf8<hi3079Tg> ZDB-PUB-060503-2; (quality) taf8<hi4055Tg> ZDB-PUB-060503-2
- tan: (quality) tan<to216b/to216b> ZDB-PUB-060503-2; (quality) tan<tg299c/tg299c> ZDB-PUB-060503-2
- tbpl1: (quality) trp<tm117d/tm117d> ZDB-PUB-060503-2
- tbr: (quality) tbr<ty118b> ZDB-PUB-060503-2
- tbx1: (quality) tbx1<tu285/tu285> ZDB-PUB-060503-2; (quality) tbx1<tm208/tm208> ZDB-PUB-060503-2
- tdgf1 (teratocarcinoma-derived growth factor 1): (quality) tdgf1<m134/m134> (AB) ZDB-PUB-060503-2
- tecta: (quality) tecta<tl20e> ZDB-PUB-060503-2
- thoc2 (THO complex 2): (quality) thoc2<hi3237Tg> ZDB-PUB-060503-2
- tip: (quality) tip<th203/th203> ZDB-PUB-060503-2
- tnnt2a: (quality) tnnt2a<tc300b/tc300b> ZDB-PUB-060503-2
- trim33: (quality) trim33<tc239b/tc239b> ZDB-PUB-060503-2; (quality) trim33<m262/m262> (AB) ZDB-PUB-060503-2; (quality) trim33<tc246b/tc246b> ZDB-PUB-060503-2; 7 more
- tubg1: (quality) tubg1<hi3785Tg> ZDB-PUB-060503-2
- twn: (quality) twn<m359> (AB) ZDB-PUB-060503-2
- ufd1l: (quality) ufd1l<hi3471Tg> ZDB-PUB-060503-2
- unc45a: (quality) unc45a<tr12/tr12> ZDB-PUB-060503-2
- unm_m140: (quality) unm_m140<m140> (AB) ZDB-PUB-060503-2
- unm_m154: (quality) unm_m154<m154> (AB) ZDB-PUB-060503-2
- unm_m195: (quality) unm_m195<m195> (AB) ZDB-PUB-060503-2
- unm_m203: (quality) unm_m203<m203> (AB) ZDB-PUB-060503-2
- unm_m204: (quality) unm_m204<m204> (AB) ZDB-PUB-060503-2
- unm_m27: (quality) unm_m27<m27> (AB) ZDB-PUB-060503-2
- unm_m272: (quality) unm_m272<m272> (AB) ZDB-PUB-060503-2
- unm_m334: (quality) unm_m334<m334> (AB) ZDB-PUB-060503-2
- unm_m413: (quality) unm_m413<m413> (AB) ZDB-PUB-060503-2
- unm_m446: (quality) unm_m446<m446> (AB) ZDB-PUB-060503-2
- unm_m558: (quality) unm_m558<m558> (AB) ZDB-PUB-060503-2
- unm_m594: (quality) unm_m594<m594> (AB) ZDB-PUB-060503-2
- unm_m73: (quality) unm_m73<m73> (AB) ZDB-PUB-060503-2
- unm_m750: (quality) unm_m750<m750> (AB) ZDB-PUB-060503-2
- unm_ta89: (quality) unm_ta89<ta89> ZDB-PUB-060503-2
- unm_tc223: (quality) unm_tc223<tc223> ZDB-PUB-060503-2
- unm_te264: (quality) unm_te264<te264> ZDB-PUB-060503-2
- unm_te381c: (quality) unm_te381c<te381c> ZDB-PUB-060503-2
- unm_tf201: (quality) unm_tf201<tf201> ZDB-PUB-060503-2
- unm_tg225: (quality) unm_tg225<tg225> ZDB-PUB-060503-2
- unm_tg22g: (quality) unm_tg22g<tg22g> ZDB-PUB-060503-2
- unm_tg283d: (quality) unm_tg283d<tg283d> ZDB-PUB-060503-2
- unm_th276: (quality) unm_th276<th276> ZDB-PUB-060503-2
- unm_th279c: (quality) unm_th279c<th279c> ZDB-PUB-060503-2
- unm_tj266a: (quality) unm_tj266a<tj266a> ZDB-PUB-060503-2
- unm_tk56f: (quality) unm_tk56f<tk56f> ZDB-PUB-060503-2
- unm_tl243: (quality) unm_tl243<tl243> ZDB-PUB-060503-2
- unm_tm136: (quality) unm_tm136<tm136> ZDB-PUB-060503-2
- unm_tm96: (quality) unm_tm96<tm96> ZDB-PUB-060503-2
- unm_tn218d: (quality) unm_tn218d<tn218d> ZDB-PUB-060503-2
- unm_tp219e: (quality) unm_tp219e<tp219e> ZDB-PUB-060503-2
- unm_tr206d: (quality) unm_tr206d<tr206d> ZDB-PUB-060503-2
- unm_ts206: (quality) unm_ts206<ts206> ZDB-PUB-060503-2
- unm_ts276c: (quality) unm_ts276c<ts276c> ZDB-PUB-060503-2
- unm_tt279a: (quality) unm_tt279a<tt279a> ZDB-PUB-060503-2
- unm_tu228c: (quality) unm_tu228c<tu228c> ZDB-PUB-060503-2
- unm_tu242d: (quality) unm_tu242d<tu242d> ZDB-PUB-060503-2
- unm_tu274a: (quality) unm_tu274a<tu274a> ZDB-PUB-060503-2
- unm_tw212e: (quality) unm_tw212e<tw212e> ZDB-PUB-060503-2
- unm_ty85e: (quality) unm_ty85e<ty85e> ZDB-PUB-060503-2
- urod: (quality) urod<tp61/tp61> ZDB-PUB-060503-2
- utp11: (quality) utp11<hi2937Tg> ZDB-PUB-060503-2
- utp25: (quality) utp25<hi429Tg> ZDB-PUB-060503-2
- wdr12 (WD repeat domain 12): (quality) wdr12<hi3120Tg> ZDB-PUB-060503-2
- wdr36: (quality) wdr36<hi3630aTg> ZDB-PUB-060503-2
- wdr55: (quality) wdr55<hi2786bTg> ZDB-PUB-060503-2
- wdr82 (WD repeat domain 82): (quality) wdr82<hi2914Tg> ZDB-PUB-060503-2
- web: (quality) web<tc288b/tc288b> ZDB-PUB-060503-2
- wlk: (quality) wlk<m478> (AB) ZDB-PUB-060503-2
- wup: (quality) wup<tj241b/tj241b> ZDB-PUB-060503-2
- yyo: (quality) yyo<m721> (AB) ZDB-PUB-060503-2
- zin: (quality) zin<te207/te207> ZDB-PUB-060503-2
- zja: (quality) zja<ta65a> ZDB-PUB-060503-2
